RPL7
Homo sapiens, miEAA, miRTarBase mature

microRNAs (19):
hsa-miR-3529-5p hsa-miR-3622b-3p hsa-miR-615-3p hsa-miR-5692a hsa-miR-3622a-3p hsa-miR-4676-3p hsa-miR-892c-3p hsa-miR-2681-3p hsa-miR-100-5p hsa-miR-4650-3p hsa-miR-4477a hsa-miR-452-5p hsa-miR-379-5p hsa-miR-17-5p hsa-miR-205-3p hsa-miR-4451 hsa-miR-132-3p hsa-miR-106b-5p hsa-miR-2278
